Organism: Homo sapiens
Source: Harmonizome dataset GeneRIF Biological Term Annotations
Set type: biological term
Association: gene-biological term associations from literature-supported statements describing functions of genes
Measurement: association by literature curation

Genes (8):
ADRB1 ADRB2 BAG3 GDF15 KCNH2 MIR1-1 NPPB TNNI3

Gene list: takotsubo
